Organism: Homo sapiens
Source: Harmonizome dataset Pathway Commons Protein-Protein Interactions
Set type: interacting protein
Association: protein-protein associations from low-throughput or high-throughput protein-protein interaction data
Measurement: association by data aggregation

Genes (16):
MYC, TIMP2, TAF1, CDH1, CCL2, ELANE, ACAN, PLG, UMOD, PRSS1, UBC, MAX, KLK2, TFPI, CDH3, BCAN

Gene list: MMP8
matrix metallopeptidase 8. This gene encodes a member of the matrix metalloproteinase (MMP) family of proteins. These proteins are involved in the breakdown of extracellular matrix in embryonic development, reproduction, and tissue remodeling, as well as in disease processes, such as arthritis and metastasis. Proteolysis at different sites on this protein results in multiple active forms of the enzyme with distinct N-termini. This protein functions in the degradation of type I, II and III collagens. The gene is part of a cluster of MMP genes which localize to chromosome 11q22.3. Alternative splicing results in multiple transcript variants. [provided by RefSeq, Jan 2015] (NCBI Entrez Gene Database, 4317)
Link: http://www.ncbi.nlm.nih.gov/gene/4317
